# nephrotic syndrome type 11

Organism: Homo sapiens
Source: Rat Genome Database disease ontology annotations
Evidence codes: IAGP association of genotype and phenotype

A familial nephrotic syndrome characterized by onset in the first decade of life of steroid resistant progressive renal disease that has material basis in homozygous or compound heterozygous mutation in the NUP107 gene on chromosome 12q15.

Genes annotated directly (1):
- NUP107 (nucleoporin 107): IAGP from ClinVar; IAGP from OMIM; IAGP from ClinVar PMID:25741868

Identifier: DOID:0080385
Synonyms: NPHS11
Parent terms: is a autosomal recessive disease; is a familial nephrotic syndrome
